# FUOV1_OVARY

Organism: Homo sapiens
Source: Harmonizome dataset CCLE Cell Line Proteomics
Set type: cell line
Association: gene-cell line associations by differential expression of genes across cell lines
Measurement: protein expression by mass spectrometry

High-Grade Serous Ovarian Cancer cell line (Cancer Cell Line Encyclopedia)

Genes (329):
MXRA7, MAGI3, SPR, NPNT, CYTH2, SCN11A, SELENOK, ADGRG1, AP1G2, CEP152, RDH10, MAGEA10, FASTKD4, SNX25, MRM2, MAP3K20, C19orf12, COMMD5, GDE1, PIF1, SUGCT, HYCC2, POLG2, KIF3C, C1orf50,
GNG4, GPR180, LAMA4, NAA25, BTBD2, RMDN1, COA5, RALGPS2, KIF5A, RASSF1, IRF2BP1, TMED8, ATP5PO, TRMT1L, ETFDH, MBTD1, PANX1, IFIT1, ARHGAP21, LARS1, RTF2, BRAF, RBM33, RABAC1, ADAMTSL4,
ATP5F1A, FBXO7, CRYAB, ACAD11, UBXN2B, SCRN2, PPCS, RIPOR1, THRAP3, DKK1, GTPBP1, TUBB1, MRFAP1, TIMM21, GOSR1, SERPINF2, USP7, CALR, TMEM263, VDAC1, RAB4A, CCDC77, YKT6, SLC25A33, ZFPL1,
KRT8, AHNAK2, TANK, DMTN, MRPS22, GTPBP8, SFXN5, UBE2B, COMMD10, PLXNB3, IGF2BP3, BET1L, GAB1, SET, TGFB1I1, PSMD5, PRPF3, PHKA2, P4HB, UCHL3, DPCD, HMGA1, SLC9D1, UBQLN4, GATAD2B,
RAP2B, IGFN1, C1R, KCTD13, EXOSC10, RCOR2, NHLRC2, KIFAP3, DSE, DFFA, NEU1, PI4KB, EFEMP1, NOSTRIN, SAP30L, HOMEZ, MGP, AKAP1, DOCK5, LGALS9, TSPAN15, IRAG2, PPME1, SKIC8, ELP3,
EBAG9, NAGK, SLC35A1, VPS36, TACSTD2, PALM3, DIS3L, PPP3CA, ABITRAM, CHTF18, HK3, PEX2, CSTA, C8orf33, PPIA, GRAMD1B, HDAC6, TBCEL, DIAPH2, CTDP1, RPP14, ACADM, COMMD9, HNRNPC, EXPH5,
HAUS6, UBA1, TOPBP1, RPP21, OTULIN, SLC25A20, ACTR1B, MTFR1, APBB2, DCTN1, ING4, DENND4C, COBLL1, CAPN1, ZNF654, CALD1, PTPN9, ITGA3, HNMT, RAE1, SPATS2, CHST12, SRP14, NDUFA10, SLC43A2,
ITGA2, GSPT1, NOC4L, CCDC12, COPG1, AHR, ARF3, ZBTB7A, PLA2G12A, ATP1A4, SMS, GOLGA4, MAPK8, NIPSNAP1, GTF2B, PGLS, TOE1, RAB2A, METAP2, CTSH, ARFGAP3, CYB5R2, PATL1, THUMPD3, ARL2BP,
PHIP, SUCLG2, LDHD, CHKB, EXOC7, COL4A5, FASN, UBE2K, MRPS21, DHX15, MELK, DDR2, NBN, DYNC1I2, SLC6A2, TCL1A, SLC16A2, BET1, APBA3, C1orf174, TCF25, DPY19L1, PUSL1, EFR3A, PCNX3,
NAGPA, ARFGEF3, GET4, FIG4, SLC38A2, PA2G4, FKBP8, PLXNB2, STIM1, HLA-C, SLIT2, EDC4, AGPAT3, CBL, RBL1, NUP93, HNRNPA0, LAMA5, RPL31, RAB11FIP5, ANKZF1, EIF5B, DST, GLG1, TCP1,
THNSL1, CRYBG3, PML, ABHD6, NOL12, SERPINB8, UBR3, SHMT1, TTC21B, PLEKHA5, CTSL, AIFM1, ACSM3, CPD, HEATR5B, AMPD2, ADSS1, ARPC5L, IGHM, RPS15, INPP5A, MTCL1, TSPO, ATF1, EXOSC5,
ZNF580, OGA, ATRIP, EPB41L1, BPGM, NFXL1, FMNL2, CSDE1, FMNL1, ARL8B, NDUFB9, TRMT2A, TXN2, SRPRB, HECTD3, TBC1D4, PRDM15, EHD3, RUFY1, AGO2, DUSP23, AMPH, ETF1, MAPKAP1, NUP35,
SLC6A8, NIBAN1, MMS22L, IFIH1, MAP3K3, HYPK, ARPC3, AVL9, PTMA, LMTK2, LSM2, RAB11FIP3, AP1B1, CARS2, TCF20, NECTIN4, OPLAH, ARRDC1, EPS15, TBL1X, VPS26B, SREK1, PSMD10, PTGFRN, CTSF,
TFAP2B, DNM1, TDRD7, OSTF1

Link: https://depmap.org/portal/cell_line/FUOV1_OVARY
